NR2C2 (nuclear receptor subfamily 2 group C member 2)
Homo sapiens, ChEA3 tissue library, ovary

Content: genes co-expressed with the factor in samples of this tissue

Co-expressed genes (300):
DDX17, OGT, NKTR, ZBED6, NSD1, RBM12B, SPTAN1, ZC3H11A, ASXL2, ASH1L, MYSM1, ZBTB37, BIRC6, KDM3B, RAB11FIP1P1, MACF1, VPS13D, RP11-301M17.2, LPP, ATF7IP, KMT2C, AP000769.1, ZKSCAN8, ICE1, EFCAB14,
BTAF1, BICRAL, NOTCH2, EPC2, AFF4, BLTP1, ATM, PBRM1, UBN2, AHNAK, SPEN, MARF1, VPS13C, STRN, AC104058.1, RICTOR, NSD3, ZNF518A, USP34, PHIP, SYNE2, PRR14L, SETX, PLXDC2, ATP2B4,
HEATR1, AFF1, TASOR2, CLOCK, BMPR2, SOS1, TRRAP, RP11-379F4.1, AVL9, HP1BP3, AC003989.3, SPG11, ZNF33A, MTX3, UBXN7, NDUFB4P6, MKLN1, NF1, SCAF8, PTPRF, RALGAPB, DICER1, SNRK, INTS3, ADAR,
LATS1, CAPN7, GTF2I, SFT2D2, FAM20B, NUFIP2, IQGAP1, INO80D, AKAP9, WDFY3, RIF1, KIDINS220, PRRC2B, HIP1, LIFR, WDR26, CDC42BPA, EPB41, TRIP12, DENND11, ELK4, RPS27P16, KIF1B, PUM2, EPM2AIP1,
TMEM131, ANKFY1, AGO1, MYO9A, ZMYM4, NEO1, VCPIP1, RP11-629O1.3, MED13L, RALGAPA1, HIPK3, ARHGAP5, DIDO1, AL590762.10, SNX1, NHLRC2, MON2, TNKS, BLTP3A, ZBTB20, MBNL3, ABI2, CHD2, UTRN, SECISBP2L,
UBR5, AC007000.10, FAM13B, POU2F1, NIPBL, GTF2A1, GOLGB1, KMT2A, DNAJC13, NCOA1, ZNF655, TMEM248, ZNF704, CEP68, RP4-744I24.4, RP11-74D7.1, ATP5PDP4, ADNP, ZFP62, DMXL1, HUWE1, ANKRD28, DDI1, ZFYVE9, UBR2,
PURB, RIC1, RP11-311B14.1, TAOK1, ZMYM2, USP54, CREBRF, PHC3, SLC35E2B, RAB11FIP2, CHD8, DDX6, MOB1B, EXOC4, MTND5P26, TBC1D2B, AC005154.8, TARBP1, RRBP1, GXYLT2, REV1, RIMKLBP2, MIA3, SRRM2, C1orf198,
CCDC6, ZNF107, LONRF2, PBX1, HSPE1P11, AC024937.6, GOLM2, ARFGEF2, TNS3, PATJ, VGLL4, EML4, BP-2171C21.5, CNOT1, FEM1B, YAP1, SUCO, RP11-496H1.1, CREBZF, THADA, FAM204CP, MGA, HERC1, RNF213, MTND2P2,
FBXW11, ZNF609, SON, ENPP7P5, GPCPD1, PTPN14, ZNF644, PEAK1, RFX3, ELF2, ALMS1, EIF4EBP2, EIF4G3, ESR1, URB1, PIKFYVE, REST, DDI2, KCTD12, ADGRA3, ZBTB41, MARCHF1, WASL, PHF20L1, DMTF1,
KLF3, PRKDC, MTR, EP300, RLIM, FBXL4, MED13, WNK1, HELZ, COX5BP3, HIVEP1, PSME4, SP3, CRYBG3, PJA2, BNIP3P40, ANTXR1, TTC3, SESN3, CARF, LHX4, ERC1, LRBA, HMBOX1, RP11-550I24.3,
ZNF117, XPO1, JMJD1C, CCNL2, SULF1, RP1-290F12.3, CMAHP, ZNF354B, USP6NL, MINDY2, CTD-2146O16.1, ZNF664, PANK3, NR1D2, WWP1, DENND4A, SF3B1, ATG2B, MTCO1P19, PIK3CA, CHD4, AC159540.14, TBC1D5, DOP1A, HAPSTR1,
ATRN, CHD9, KRIT1, ZNF776, EPC1, IRF2BP2, LSM1P1, PLEKHG1, SMCHD1, ATOSA, CTNND1, ZZZ3, NFIB, BNIP3P25, RP11-342L8.2, MSL2, CTDSP2, SLC25A36, MSLN, EEA1, SNRPGP18, POLR2M, RP11-277I20.2, GAS7, AKAP11
